Organism: Mus musculus
Source: Gene Ontology annotations
Aspect: biological process
Evidence codes: IEA electronic annotation; IGI genetic interaction; IMP mutant phenotype

Genes annotated directly (2):
- Slirp (SRA stem-loop interacting RNA binding protein): acts upstream of or within, IGI with Lrpprc PMID:22045337
- Lrpprc (leucine-rich PPR-motif containing): acts upstream of or within, IMP (negatively regulates mitochondrial RNA catabolic process) PMID:21880015; IGI with Slirp PMID:22045337; IMP (negatively regulates mitochondrial RNA catabolic process) PMID:22045337 | involved in, IEA

GO term: negative regulation of mitochondrial RNA catabolic process
Any process that stops, prevents, or reduces the frequency, rate or extent of the chemical reactions and pathways involving catabolism in the mitochondrion of RNA transcribed from the mitochondrial genome.
Identifier: GO:0000961
Parent terms: is a regulation of mitochondrial RNA catabolic process; is a negative regulation of RNA catabolic process
Regulates: negatively regulates mitochondrial RNA catabolic process
Child terms with annotated genes: negative regulation of mitochondrial mRNA catabolic process (2)
